Transcription factor: TFAP2D (transcription factor AP-2 delta)
Species: Homo sapiens
Database: ChEA3, ARCHS4 co-expression library
Content: the 300 genes whose expression follows the factor's most closely across public RNA-seq samples

Co-expressed genes (300):
CYP51A1P1, TCF7L2, HMGN1P33, SP3P, ZNF840P, BTG4, OOEP, WEE2, OOSP2, BCL2L10, TRIM77BP, KPNA7, TRIM77, EBLN1, TUBB8P7, GDF9, NLRP9, TUBB8, REC114, BOD1, CFAP58, DPPA5, SOCS5P5, ACCSL, NLRP13,
PTTG1, ACTL8, TUBB8B, TUBB7P, TUBBP5, ARL6IP1P3, NCAPD2P1, NLRP4, CKS1BP6, TUBB8P4, OR8G5, ZAR1L, EIF4A3P1, DPPA3, ZP4, PPP1R14BP2, TUBB8P9, FAM220A, H1-1, HNRNPA1P8, PCP4L1, DNMT1, NLRP11, OTX2, LHX9,
SSU72L3, GEMIN5, TUBB8P10, SH2D4A, AGGF1P3, DLGAP5, ABCC6P1, TPRXL, ZP2, OOSP1, FAM13A, PAIP1, DPPA3P2, ZC2HC1B, MKRN6P, HSF2BP, RPL23AP68, FIGLA, IZUMO1R, SLC17A6, ARMC2, IGHEP1, TMSB4XP4, ZNF215, NDUFA3P2,
ADAD1, GTF2A1L, OR1N1, TCL1A, TUBB8P6, H1-8, UNC13C, GABRR3, AURKA, HTR2C, KHDC3L, NANOS1, DCDC2, LIPT1P1, MOS, FUCA1P1, CYP2C60P, PADI6, POTEF, TMSB15B, SPDYC, MICAL2, PDE8B, TLE6, OR51A8P,
PABPN1L, OR2M3, MTCO1P43, SOHLH2, ZAR1, RNF5P1, ONECUT2, CDK7, TECTA, HPF1, PITX2, UHRF1, UBE2Q2, TUBB8P8, CUL5, PHETA1, SPDL1, EIF3LP3, ZP3, DEPDC7, UGT2B25P, PHEX, UNKL, CDRT15P2, FAM228A,
CCDC15, NLRP5, SLC6A5, CNBD1, EVX2, HDGFL1, MAPK6P4, SVOPL, MSRA, USP2, TUBB8P11, SPATA12, RIIAD1, HMGB3P22, PROSER1, GNG3, GNA14, SUPT20HL2, TENT4A, ESCO2, KCNB2, IPO8, OR4F8P, OR4F2P, RBMX2,
TDRD1, RNF34, SAXO1, TUBA1C, PTPN4, EBF1, ALG1L15P, CNTN2, SLC6A21P, IWS1, BMP15, CCNB3, BARHL2, SASS6, GAP43, OR1E2, NEDD8-MDP1, ARB2BP, TROAP, IQUB, MAB21L1, PKD1L3, RPL23AP23, CCDC27, DCDC2C,
NTNG2, DCX, SYCP2, PCNA, THSD7A, NAA11, IL17B, STAG3, CLK3P2, SLC38A8, HENMT1, GPR19, FBXW12, KCNK9, AURKC, GLYATL3, ADAM3A, ZSWIM3, OR4F21, NPIPA2, ATE1OSP, ASS1P11, EGFEM1P, LMO3, CCDC177,
TMSB10, CCDC184, TNFSF12-TNFSF13, FTLP18, RBM46, PLEK2, BMP6, SMIM26, C1QL4, FOXS1, PRICKLE2, OR2T4, SKP2, NR2F1, NHLH2, EIF3KP2, MTCYBP27, GPR39, RADIL, HYLS1, RPL23AP82, SLC17A4, DNAI7, TCEAL7, MARK2P5,
CHEK1, SKOR1, STMN1, RNF38, PTMA, OR51H2P, VN1R46P, CPSF4L, TAX1BP1, POLB, ZNF204P, OR4K12P, CCZ1B, LMX1A, AKIRIN2P1, MTCO3P21, CIRSR, GNAT2, CYCSP52, CCDC77, PDE6C, CCDC73, TUBAL3, NIPA2P1, GPR37,
BTF3P4, IMMP1LP3, STMN2, ZNF286B, TOPAZ1, CCDC25, NLRP8, TPTE2P6, HMGN2P4, ZNF155, CXXC4, SSX11P, POU3F4, PDS5B, LRRC49, UBL5, SH2D4B, RPL36AP53, ASF1A, EMX1, ST8SIA2, BCRP5, CNOT4P1, GOLGA2P8, CCZ1,
ULK2, PNLDC1, FGF9, OR5P3, MSANTD3-TMEFF1, PRKAR2A, KATNAL1, PARL, ARK2C, PAM16, COMMD6, FEZ2, HPSE2, BPGM, PCDH11X, ZNF618, NCAM1, SGO1, GALNTL6, CCDC59, OR7E24, TDRD6, PAK5, NRF1, RPL23AP33
